embryonic caudal fin morphogenesis (GO:0035124)
Danio rerio, FishEnrichr library GO Biological Process GeneRIF Predicted zscore

Set type: genes predicted for the term from their co-expression with genes already linked to it

Genes (76):
adar, agr2, ahi1, alcamb, angptl1a, anln, aspm, aurka, aurkb, brca2, cdk2, cdkl1, cdx4, cep72, cers2b, cftr, col11a2, col2a1a, ctnna1, ctnnb2, daw1, dhfr, dmrt1, dpt, drc4,
dtl, egf, ehd1b, elavl2, esco2, fn1a, fn1b, foxa3, fzd7a, gspt1l, heatr1, hells, hmmr, kif11, kif17, lamb1a, lft1, loxl3b, ltbp3, mmp14b, mmp9, ncapd2, ncaph, nucleolin, nusap1,
pcna, pgr, piwil2, plk1, plod1a, prdm5, prpf8, racgap1, rad21a, rnf213a, ror2, ruvbl2, sass6, sfrp1a, shha, shhb, slc2a10, sparc, sycp1, tbxta, tnpo2a, top2a, vangl2, wee1, wnt16,
wnt5b
